PD082484
Homo sapiens, Probes & Drugs

Targets (6):
- CYP3A4 (cytochrome P450 family 3 subfamily A member 4): biochemical pActivity 5.25
- PLK4 (polo like kinase 4): biochemical pActivity 8.89
- CYP2C9 (cytochrome P450 family 2 subfamily C member 9): biochemical pActivity 5.75
- CYP2C19 (cytochrome P450 family 2 subfamily C member 19): biochemical pActivity 5.81
- KDR (kinase insert domain receptor): biochemical pActivity 5.7
- FLT3 (fms related receptor tyrosine kinase 3): biochemical pActivity 7.62
